# KETOPROFEN

Organism: Homo sapiens
Source: Probes & Drugs

Targets (22):
- SLC22A6 (solute carrier family 22 member 6): cellular pActivity 5.87
- SMN1 (survival of motor neuron 1, telomeric): biochemical pActivity 7.3
- MAPK1 (mitogen-activated protein kinase 1): biochemical pActivity 5.05
- CASP5 (caspase 5): biochemical pActivity 5.0
- HPGD (15-hydroxyprostaglandin dehydrogenase): biochemical pActivity 4.6
- PTGS2 (prostaglandin-endoperoxide synthase 2): inhibitor; biochemical pActivity 6.16; cellular pActivity 6.85
- AMPC: biochemical pActivity 5.45
- HSD17B10 (hydroxysteroid 17-beta dehydrogenase 10): biochemical pActivity 4.4
- SLC5A8 (solute carrier family 5 member 8): inhibitor
- LMNA (lamin A/C): biochemical pActivity 6.5
- PMP22 (peripheral myelin protein 22): biochemical pActivity 4.62
- SLC22A7 (solute carrier family 22 member 7): cellular pActivity 5.74
- CYP3A4 (cytochrome P450 family 3 subfamily A member 4): biochemical pActivity 4.4
- FABP2 (fatty acid binding protein 2): biochemical pActivity 4.08
- KDM4E (lysine demethylase 4E): biochemical pActivity 4.6
- CXCR1 (C-X-C motif chemokine receptor 1): other
- ALDH1A1 (aldehyde dehydrogenase 1 family member A1): biochemical pActivity 4.4
- CASP3 (caspase 3): biochemical pActivity 4.3
- CASP9 (caspase 9): biochemical pActivity 5.0
- PTGS1 (prostaglandin-endoperoxide synthase 1): inhibitor; biochemical pActivity 6.48; cellular pActivity 7.85
- CASP4 (caspase 4): biochemical pActivity 5.0
- MAPT (microtubule associated protein tau): biochemical pActivity 5.4
